GO term: external side of plasma membrane
Species: Xenopus laevis
Database: Gene Ontology annotations
Description: The leaflet of the plasma membrane that faces the extracellular side of the cell, including any protein embedded in, attached to, or peripherally associated with it.
Identifier: GO:0009897
Synonyms: external leaflet of plasma membrane; outer surface of cytoplasmic membrane
Parent terms: is a side of membrane; part of plasma membrane; part of cell surface
Aspect: cellular component
Evidence codes: IEA electronic annotation

Genes annotated directly (1):
- cd40.S (CD40 molecule, TNF receptor superfamily member 5 S homeolog): located in, IEA
